GOCC_PINOSOME
Homo sapiens, MSigDB 2026.2.Hs, GO cellular component

pinosome

Exact source: GO:0044352

Members (9):
- APPL2 (adaptor protein, phosphotyrosine interacting with PH domain and leucine zipper 2)
- APPL1 (adaptor protein, phosphotyrosine interacting with PH domain and leucine zipper 1)
- CARMIL1 (capping protein regulator and myosin 1 linker 1)
- MMP14 (matrix metallopeptidase 14)
- NUCLEOLIN (nucleolin multifunctional protein)
- ANKFY1 (ankyrin repeat and FYVE domain containing 1)
- CARMIL2 (capping protein regulator and myosin 1 linker 2)
- CX3CR1 (C-X3-C motif chemokine receptor 1)
- CLIP1 (CAP-Gly domain containing linker protein 1)
